Gene set: Mesenchymal Stem cell:Oral Mucosa
Species: Homo sapiens
Database: Enrichr library CellMarker Augmented 2021
Set type: marker genes of a cell type
Resource: http://biocc.hrbmu.edu.cn/CellMarker/

Genes (101):
ABCA8, ACTA2, ACVRL1, ADAM33, ADAMTS2, ADAMTS5, ADGRA2, ADGRF5, ADGRL4, AEBP1, ANGPTL2, APLNR, AQP1, ARHGEF15, BGN, C1QTNF5, C1R, C1S, CD248, CD34, CDH11, CDH5, CLEC14A, CLEC3B, CNRIP1,
COL15A1, COL1A2, COL3A1, COL5A3, COL6A3, COX7A1, CRYAB, CXCL12, DCN, DDR2, DPT, ECSCR, EFEMP2, ELN, EMILIN1, ENG, ERG, FAP, FBLN2, FBN1, FGD5, FIBIN, FMOD, GALNT15, GGT5,
GJA4, HSPB2, HSPB6, HTRA3, IGFBP7, ISLR, KDR, KIAA1755, LAMA4, LDB2, LIMS2, LMOD1, LRRC32, LUM, LYVE1, MEDAG, MEOX2, MFAP4, MMP2, MRGPRF, MXRA5, NNMT, OLFML2B, OLFML3, PAMR1,
PDGFRA, PDGFRB, PLVAP, PODN, POSTN, PRRX1, RAMP2, RASL12, RHOJ, ROBO4, SHROOM4, SOD3, SOX17, SPARC, SPARCL1, SSC5D, SYNPO2, TAGLN, TEK, THBS2, THY1, TIE1, TNS1, TNS2, VCAM1,
VWF
